Organism: Saccharomyces cerevisiae
Source: YeastEnrichr library GO Biological Process 2018
Set type: genes annotated to a Gene Ontology biological process

Genes (41):
YPT7, TRS130, YPT6, LAA1, ENT5, SNX3, YPT32, VPS35, CDC50, VPS5, SFT2, RIC1, PEP8, YPT1, YPT31, BOS1, SNX4, GOT1, TRS120, VPS54, ANY1, VPS51, RHB1, VPS29, FAB1,
MVP1, SNX41, VPS53, VPS30, TDA3, VPS17, VPS52, TCA17, RCY1, ATG20, BTN2, VTI1, ENT3, YHR022C, TLG1, RGP1

Set: retrograde transport, endosome to Golgi (GO:0042147)
